Gene list: Immune Sustem Activation in Hashimoto's Thyroiditis
Species: Homo sapiens
Database: Enrichr library Elsevier Pathway Collection
Set type: genes taking part in a curated pathway
Resource: http://www.transgene.ru/disease-pathways/

Genes (36):
BLNK, CD247, CD28, CD3D, CD3E, CD3G, CD4, CD40, CD79A, CD79B, CD80, CD86, CTLA4, FASLG, FCER1G, IFNG, IL2, IL4, LAT, LCK, LTA, LYN, MAPK14, PLCG1, PTPN22,
PTPN6, RAG1, RAG2, SYK, TG, TGFB1, TPO, TRA, TRB, VDR, ZAP70
